GREB1 (Homo sapiens): relations recorded in curated interaction databases

GREB1 interacts with BAG2 (BioGRID) [PMID 33961781]; BCAR3 (IntAct/BioGRID) [PMID 25640309]; CASP8 (IntAct/BioGRID) [PMID 25640309]; CDKN2C (IntAct/BioGRID) [PMID 25640309]; CUL1 (BioGRID) [PMID 35831314]; DNAJA2 (BioGRID) [PMID 33961781]; DNAJC7 (IntAct/BioGRID) [PMID 28514442, 33961781]; DPPA3 (BioGRID) [PMID 33961781]; ESR1 (BioGRID) [PMID 23403292, 33731348]; HMMR (IntAct/BioGRID) [PMID 25640309]; HNRNPL (BioGRID) [PMID 28611215]; HRAS (IntAct/BioGRID) [PMID 25640309]; HSPA9 (IntAct/BioGRID) [PMID 30021884]; LSP1 (IntAct/BioGRID) [PMID 25640309]; PALB2 (IntAct/BioGRID) [PMID 25640309]; PNKD (BioGRID) [PMID 33961781]; PRKAR1B (BioGRID) [PMID 33961781]; PTGES3 (BioGRID) [PMID 33961781]; RB1CC1 (IntAct/BioGRID) [PMID 25640309]; SMAD4 (IntAct/BioGRID) [PMID 25640309]; TGFB1 (IntAct/BioGRID) [PMID 25640309]; TKT (IntAct/BioGRID) [PMID 28514442, 33961781]; TRIM25 (BioGRID) [PMID 29117863]; TTC9C (BioGRID) [PMID 33961781]; VIRMA (BioGRID) [PMID 29507755].
GREB1 interacts with XRCC3 (IntAct/BioGRID) [PMID 25640309]; ZRANB1 (BioGRID) [PMID 35944360].